Organism: Schizosaccharomyces pombe
Source: Gene Ontology annotations
Aspect: biological process
Evidence codes: IBA biological aspect of ancestor; IEA electronic annotation

Genes annotated directly (3):
- rrn7 (RNA polymerase I general transcription initiation factor subunit Rrn7): involved in, IEA
- rpa49 (DNA-directed RNA polymerase I complex subunit Rpa49): involved in, IBA
- rrn11 (RNA polymerase I transcription factor subunit Rrn11): involved in, IEA

GO term: RNA polymerase I preinitiation complex assembly
The formation of a large multiprotein-DNA complex that self-assembles on gene promoter through the sequential recruitment of the general initiation factors that compose the preinitiation complex (PIC) (which includes including UBF, SL1, RRN3 and TBP in human). The PIC engages RNA polymerase I on its DNA template strand and sparks polymerization of the first few RNA nucleotides.
Identifier: GO:0001188
Synonyms: RNA polymerase I transcriptional preinitiation complex assembly
Parent terms: is a transcription preinitiation complex assembly; part of transcription initiation at RNA polymerase I promoter
